Organism: Homo sapiens
Source: Enrichr library CellMarker Augmented 2021
Set type: marker genes of a cell type
Resource: http://biocc.hrbmu.edu.cn/CellMarker/

Genes (99):
- ACTL6B (actin like 6B)
- ADGRB2 (adhesion G protein-coupled receptor B2)
- AP3M2 (adaptor related protein complex 3 subunit mu 2)
- APBB1 (amyloid beta precursor protein binding family B member 1)
- APLP1 (amyloid beta precursor like protein 1)
- ATP1A3 (ATPase Na+/K+ transporting subunit alpha 3)
- ATP6V0E2 (ATPase H+ transporting V0 subunit e2)
- ATP6V1G2 (ATPase H+ transporting V1 subunit G2)
- BRSK1 (BR serine/threonine kinase 1)
- BRSK2 (BR serine/threonine kinase 2)
- CA11 (carbonic anhydrase 11 (inactive))
- CACNB1 (calcium voltage-gated channel auxiliary subunit beta 1)
- CACNG7 (calcium voltage-gated channel auxiliary subunit gamma 7)
- CALY (calcyon neuron specific vesicular protein)
- CCDC136 (coiled-coil domain containing 136)
- CCDC184 (coiled-coil domain containing 184)
- CDK5R2 (cyclin dependent kinase 5 regulatory subunit 2)
- CELF3 (CUGBP Elav-like family member 3)
- CELSR3 (cadherin EGF LAG seven-pass G-type receptor 3)
- CEND1 (cell cycle exit and neuronal differentiation 1)
- CHN1 (chimerin 1)
- CLIP3 (CAP-Gly domain containing linker protein 3)
- CNIH2 (cornichon family AMPA receptor auxiliary protein 2)
- CNTNAP1 (contactin associated protein 1)
- DLG4 (discs large MAGUK scaffold protein 4)
- DPYSL4 (dihydropyrimidinase like 4)
- DTX3 (deltex E3 ubiquitin ligase 3)
- ENO2 (enolase 2)
- FBXL16 (F-box and leucine rich repeat protein 16)
- FSD1 (fibronectin type III and SPRY domain containing 1)
- GAP43 (growth associated protein 43)
- GDI1 (GDP dissociation inhibitor 1)
- GNG3 (G protein subunit gamma 3)
- GRIK5 (glutamate ionotropic receptor kainate type subunit 5)
- HABP4 (hyaluronan binding protein 4)
- HPCA (hippocalcin)
- INA (internexin neuronal intermediate filament protein alpha)
- KCNQ2 (potassium voltage-gated channel subfamily Q member 2)
- KIF1A (kinesin family member 1A)
- KIF3C (kinesin family member 3C)
- KIF5A (kinesin family member 5A)
- KIF5C (kinesin family member 5C)
- MAGED4B (MAGE family member D4B)
- MAGEE1 (MAGE family member E1)
- MPP2 (MAGUK p55 scaffold protein 2)
- MTCL3 (MTCL family member 3)
- NACAD (NAC alpha domain containing)
- NAP1L3 (nucleosome assembly protein 1 like 3)
- NCAN (neurocan)
- NCDN (neurochondrin)
- NEFL (neurofilament light chain)
- NEFM (neurofilament medium chain)
- NLGN2 (neuroligin 2)
- NPTXR (neuronal pentraxin receptor)
- NYAP1 (neuronal tyrosine phosphorylated phosphoinositide-3-kinase adaptor 1)
- PCBP4 (poly(rC) binding protein 4)
- PDZD4 (PDZ domain containing 4)
- PIANP (PILR alpha associated neural protein)
- PNMA1 (PNMA family member 1)
- PPFIA4 (PPFI scaffold protein A4)
- PRR36 (proline rich 36)
- PRRT1 (proline rich transmembrane protein 1)
- PRRT2 (proline rich transmembrane protein 2)
- PSD (pleckstrin and Sec7 domain containing)
- PSD2 (pleckstrin and Sec7 domain containing 2)
- PTPRN (protein tyrosine phosphatase receptor type N)
- RAB3A (RAB3A, member RAS oncogene family)
- RAB6B (RAB6B, member RAS oncogene family)
- REEP2 (receptor accessory protein 2)
- SALL2 (spalt like transcription factor 2)
- SCRT1 (scratch family transcriptional repressor 1)
- SLC22A17 (solute carrier family 22 member 17)
- SLC8A2 (solute carrier family 8 member A2)
- SNAP25 (synaptosome associated protein 25)
- SNAP91 (synaptosome associated protein 91)
- SNCB (synuclein beta)
- SNPH (syntaphilin)
- STMN3 (stathmin 3)
- STX1A (syntaxin 1A)
- STX1B (syntaxin 1B)
- STXBP1 (syntaxin binding protein 1)
- SV2A (synaptic vesicle glycoprotein 2A)
- SYN1 (synapsin I)
- SYNGR3 (synaptogyrin 3)
- SYP (synaptophysin)
- TAGLN3 (transgelin 3)
- TCEAL2 (transcription elongation factor A like 2)
- TMCC2 (transmembrane and coiled-coil domain family 2)
- TMEM151A (transmembrane protein 151A)
- TMEM151B (transmembrane protein 151B)
- TMEM59L (transmembrane protein 59 like)
- TRIM46 (tripartite motif containing 46)
- TRIM9 (tripartite motif containing 9)
- TTC9B (tetratricopeptide repeat domain 9B)
- TUBB2B (tubulin beta 2B class IIb)
- TUBB4A (tubulin beta 4A class IVa)
- TUBG2 (tubulin gamma 2)
- USP11 (ubiquitin specific peptidase 11)
- VSTM2B (V-set and transmembrane domain containing 2B)

Gene list: Neuroendocrine cell:Fetal Pancreas
